Organism: Homo sapiens
Source: Harmonizome dataset COMPARTMENTS Text-mining Protein Localization Evidence Scores
Set type: cellular component
Association: protein-cellular component associations from automated text-mining of biomedical literature
Measurement: association by text-mining

Genes (17):
ITIH4, HAS3, HAS2, HYAL1, HYAL2, C1QBP, SPAM1, PSMA2, HAS1, CD44, AMBP, LYVE1, VCAN, BMP7, IL1B, PDGFB, BECN1

Gene list: hyaluranon cable
A cable structure, surrounding some cell types (e.g. proximal or bronchial tubular epithelial cells), and composed of hyaluranon (HA), a ubiquitous connective tissue glycosaminoglycan. (Gene Ontology, GO_0036117)
